N6-methyladenosine-containing RNA reader activity
Canis lupus familiaris, Gene Ontology annotations

A protein adaptor that recognizes and binds an RNA molecule modified by N6-methyladenosine (m6A), a modification present at internal sites of mRNAs and some non-coding RNAs.

Identifier: GO:1990247
Parent terms: is a protein-RNA adaptor activity
Aspect: molecular function
Evidence codes: IBA biological aspect of ancestor; IEA electronic annotation

Genes annotated directly (3):
- A0A8I3PDC8: enables, IBA; IEA
- YTHDC1 (YTH N6-methyladenosine RNA binding protein C1): enables, IBA; IEA
- LOC119865722 (YTH domain-containing family protein 1-like): enables, IBA; IEA

Genes annotated directly: enables, IEA (8):
YTHDF2 HNRNPA2B1 YTHDC2 RBM33 PRRC2A IGF2BP1 IGF2BP3 YTHDF3
